Organism: Sus scrofa
Source: Gene Ontology annotations
Aspect: biological process
Further genes annotated only to more specific terms: 459
Evidence codes: IBA biological aspect of ancestor; IEA electronic annotation; ISS sequence or structural similarity

Genes annotated directly (7):
- PLXNA2 (plexin A2): involved in, IBA; IEA
- SST (somatostatin): involved in, ISS; IBA
- DOCK10 (dedicator of cytokinesis 10): involved in, IBA; IEA
- PLXND1 (plexin D1): involved in, IBA; IEA
- VCL (vinculin): involved in, ISS
- RHOA (ras homolog family member A): involved in, ISS; IEA
- RIGI (RNA sensor RIG-I): involved in, IEA; ISS

Genes annotated directly: involved in, IBA (32):
- FGF7 (fibroblast growth factor 7)
- FGF10 (fibroblast growth factor 10)
- FGF6 (fibroblast growth factor 6)
- TMSB15C (thymosin beta 15C)
- PLXNA3 (plexin A3)
- LOC110255205 (ABI gene family member 3-like)
- CORT (cortistatin)
- PLXNA4 (plexin A4)
- PLXNB2 (plexin B2)
- FGF22 (fibroblast growth factor 22)
- AMOT (angiomotin)
- LOC100621521 (ABI gene family member 3)
- FGF18 (fibroblast growth factor 18)
- FGF5 (fibroblast growth factor 5)
- FGF16 (fibroblast growth factor 16)
- FGF19 (fibroblast growth factor 19)
- RAC3 (Rac family small GTPase 3)
- AMOTL2 (angiomotin like 2)
- TMSB4X (thymosin beta 4 X-linked)
- FGF17 (fibroblast growth factor 17)
- FGF23 (fibroblast growth factor 23)
- PLXNB1 (plexin B1)
- FGF20 (fibroblast growth factor 20)
- FGF4 (fibroblast growth factor 4)
- FGF3 (fibroblast growth factor 3)
- FGF2 (fibroblast growth factor 2)
- AMOTL1 (angiomotin like 1)
- FGF1 (fibroblast growth factor 1)
- PLXNC1 (plexin C1)
- Z4YP56
- PLXNA1 (plexin A1)
- FGF9 (fibroblast growth factor 9)

Genes annotated directly: involved in, IEA (28):
TBCCD1, LDB1, ERBB4, HACE1, ADGRG3, SRGAP2, CXCR4, LAMA5, TMIGD1, SRCIN1, PLEKHG3, MGAT3, THY1, LAMA4, MEAK7, TNN, TEK, LAMA3, BEX4, LOC106504268, NOTCH1, KRT5, EPHA2, LAMA1, MACF1,
CRKL, LAMA2, TNR

GO term: regulation of cell migration
Any process that modulates the frequency, rate or extent of cell migration.
Identifier: GO:0030334
Parent terms: is a regulation of cell motility
Regulates: regulates cell migration
Child terms with annotated genes: regulation of leukocyte migration (118); regulation of endothelial cell migration (94); regulation of epithelial cell migration (39); regulation of fibroblast migration (12); regulation of smooth muscle cell migration (15); positive regulation of cell migration (307); negative regulation of cell migration (148); regulation of cell migration involved in somitogenic axis elongation (1); regulation of trophoblast cell migration (11); regulation of wound healing, spreading of epidermal cells (5); regulation of glial cell migration (8); regulation of substrate-dependent cell migration, cell attachment to substrate (2); regulation of cell chemotaxis to fibroblast growth factor (4); regulation of cardiac neural crest cell migration involved in outflow tract morphogenesis (2); regulation of mesenchymal stem cell migration (1); regulation of hematopoietic stem cell migration (2); regulation of metanephric mesenchymal cell migration (2); regulation of neuron migration (18)
